GOBP_REGULATION_OF_ANATOMICAL_STRUCTURE_MORPHOGENESIS
Homo sapiens, MSigDB 2026.2.Hs, GO biological process

regulation of anatomical structure morphogenesis

Exact source: GO:0022603

Members (767):
DNMBP, MIR137, SARM1, PID1, ADGRB3, RLN2, CLDN3, PIK3CG, FERMT2, RAC2, POU5F1, DSCAM, NPPB, AMOT, VASH2, ECM1, HCK, SHC1, KIF1A, SFRP2, SIX4, FGD1, ISM1, RALBP1, SYT1,
CDC42EP3, P2RY1, MIR181B1, SEMA7A, EPHA1, NF1, TIAM1, SPTA1, TBXA2R, MUL1, RAP2A, KRT1, HSPB1, AJAP1, MIR1-1, NFE2L2, TBX1, PTPRM, FGD4, TLR3, DCN, MIR10A, CDH2, ATP2B4, IL1A,
WDPCP, PEAK3, MIR214, MIR145, GATA5, MT3, TACSTD2, ARHGAP4, KIT, HECW1, HK2, PKHD1, MIR505, NSMF, HUWE1, DIP2B, KCTD12, GPNMB, VIL1, MYO19, QKI, OBSL1, EPS8, SHANK3, ARHGAP35,
ZFYVE27, ITGB2, FGD2, ANXA3, CDK5R1, IL1B, MCU, EFNA3, SMO, JAK1, WNT5A, SHH, RC3H1, DAB2IP, EMC10, SEPTIN7, CD44, PRL, MIR31, CHRNA7, ALDOA, MIR130A, RELA, SERPINF1, PGAM5,
BCR, MIR492, FMNL1, FZD4, RAMP2, ARHGEF7, POU4F2, ERBB2, PINK1, FASLG, SPARC, C11orf65, BCL9L, STAU2, PPFIA2, SYT3, OR10J5, CAPRIN1, PARVB, ECSCR, PDLIM5, PALM, SLC30A1, EFNA1, RHOG,
PRKD2, SARS1, SLIT1, SEMA5A, TJP1, TNN, SERPINE1, EPHA7, FBLN5, THBS2, EFHC2, STAT2, PLXNC1, ARPIN, ANGPTL4, MIR222, HMOX1, SRCIN1, ANAPC2, MIR17, C5, PLK2, MIR1224, WNT5B, CDH5,
WNK1, FOXC2, NOG, FOXO4, YWHAH, HEXB, CD40, MIR99B, RHOBTB2, EPHA2, RECK, MIR34B, DBN1, HIPK2, ADAM12, SEMA6D, CUX2, DLG1, CXCR3, SPRED1, MIR16-1, FIS1, RELN, NTRK2, MARK2,
PRKCB, THBS1, PLCG1, ADAMTS1, CDKL5, GRM5, ARHGEF18, PLXNB1, PRAG1, OSTN, NTRK1, HIF1A, FUT1, LIMK1, ISL1, TERT, SOX8, NFATC3, ATF2, ULK1, ANXA1, HSPB6, EMILIN2, PDPK1, RNF207,
DHX36, APLNR, CDC42EP4, TNF, MYO9A, ULK2, HIPK1, PRKD1, CCL3, TMEM135, TMIGD2, MIR19A, PLXNB3, E2F2, ITGB3, ROCK1, MIR143, RAPGEF2, APELA, CNMD, EMILIN1, MINAR1, EPHB3, LEP, MIR20B,
S100B, TSPAN18, ADM, SLC23A2, RTN4R, SHOX2, MIR210, TMBIM1, CXCL12, BRCA1, KLF4, CCN6, ITGA5, PALMD, AGGF1, MIR106B, LRG1, MIR193A, CLDN5, F3, CDC42EP1, SPRY3, LPAR1, FOXJ1, WNT4,
EEF2K, VASH1, MARCHF5, RIMS1, FGD3, DDHD1, MAP2, DLL1, FGD5, IL10, MEF2C, PDCD10, ANGPT4, TWIST1, CYP1B1, CORO1C, MECP2, MIR200B, ADGRG6, MIR378A, SEMA4A, SEMA4D, KRIT1, SYNE3, INF2,
MIR24-1, TNFAIP3, SHTN1, CCL7, HPSE, MSN, MIR1908, HECW2, DCC, MYDGF, CHN1, COL4A3, ARHGAP18, CFL1, METRN, RHOJ, FGF2, MAGED1, PTPRS, NTNG2, MIR34C, CORO1B, ARHGAP32, AGO2, MAPRE3,
CACNG7, EZR, TRAK1, SEMA6A, CXCL8, PARVG, SMOC2, TRIM46, F11R, ITGB1, MTCH2, C15orf62, VEGFC, CAMP, SFRP1, CCL24, NAXE, PTEN, GRIP1, CPNE8, TPM1, CHRNA3, MOV10, MIR377, STOX1,
MIR199B, DPYSL5, JMJD8, ADGRB2, SKIL, CXCL13, TIAM2, MIR205, SPINK5, DVL3, MYH14, ADM2, GREM1, SAPCD2, EGF, PTK2B, SMAD3, EDN1, MIR329-1, TENM4, GHRL, TBC1D24, L1CAM, CDX1, ABI3,
MIR212, ROBO3, MIR221, CCL11, MSTO1, LGR4, TAOK2, LRP8, MAP1B, SEMA3G, STAT1, MISO1, DVL1, CUX1, NTN1, ADGRB1, TRPC5, MIRLET7G, DDAH1, VAT1, HOXA5, PTPN6, LZTS1, GHSR, BTBD7,
RAC1, ETS1, SPRY2, CUL7, KDR, KIAA0319, MIR494, TNFSF12, ANGPTL3, HMGB1, DNM1L, CPNE5, CRK, RNF6, ZNF304, XBP1, EPB41L3, MIR885, RRAS, SYT2, SMURF1, FAM171A1, PAK4, EMP2, CDH1,
AGT, TNMD, CXCL10, PRKN, TANC2, GAB1, GDNF, FOXJ2, ARHGAP33, CD36, CREB3L1, NEDD4L, LRP4, PLD6, DTNBP1, SULF1, GPRASP3, MIR27B, ENPP2, VEGFB, TEK, BAIAP2, HHEX, SASH1, DSG2,
COCH, MIR451A, AKT3, PTPRD, MCF2, PAFAH1B1, CSF1R, CNTN2, PAX2, MIR424, HTN1, POGLUT1, CMA1, SS18L1, CCL2, FGF18, MIR125B1, NTNG1, CST3, MIR92A1, ADCY10, NRDC, ABL1, ERMN, PAK3,
GATA3, ARMCX5-GPRASP2, RDX, JCAD, MMRN2, PDGFA, GDF2, GDI1, RNF157, ANKRD27, MIR495, TWF2, YJEFN3, PPP1R16B, RREB1, MIR18A, NINJ1, TBX2, MIR15A, PDCL3, GATA6, MFF, MIR361, MTFP1, MPL,
OMA1, BMPER, RTN4, MIR153-1, PTGIS, ISLR2, PALM3, RALA, CAMK2B, FOXC1, BRSK2, RAPGEF3, TGFB1, MEGF8, NOS3, LFNG, MKLN1, HLA-G, TBCCD1, CDK5, RNH1, RAB21, AGO1, MIR487B, PGK1,
RUNX1, PRKCA, MIR29A, BNIP3, APOH, ROBO2, IL1RAPL1, RHOB, FES, CCR2, ISLR, ZG16B, PIK3CD, CCR3, SDC2, AURKA, CCBE1, VPS35, THY1, TFRC, KLF2, BMPR2, FMNL3, GOLGA4, MACF1,
PARVA, DKK1, NUMBL, ADAMTS9, PPARG, CPNE9, C3, STIM1, EPHA4, WARS1, PDE3B, CITED2, MFSD2A, FGR, MIR375, ADAMTS12, RAC3, MIR199A1, SIPA1L1, MIR9-1, MIEF2, NODAL, CPNE6, BCL11A, TNIK,
FUZ, MIR21, LRRK2, MDK, KIF13B, SP100, ADGRA2, COL4A2, SP1, LZTS3, CLDN4, ATP10A, PAK1, SIRT1, SEMA3E, PUM2, MIR15B, SPIRE1, HPN, MIR503, RIMS2, VEGFA, PAX8, FGFR2, NGEF,
NLGN1, GADD45A, EGLN1, ITGB8, TRAK2, RGMA, PF4, BRSK1, JUP, CLIC3, NEDD4, IL17F, CDC42EP2, ABI2, MAG, SPP1, SIRT6, GATA2, MIR217, NPR1, MIR29C, MIR138-1, MIR640, MAP6, BMP2,
KNDC1, THBS4, GRN, DAPK3, MSX1, PLXNB2, OSR1, NRP1, WT1, FGF1, MIR30A, SLC12A2, LIF, ZC3H12A, MIR30C1, SLITRK1, EPN2, IRGM, SRC, S100A1, ARAP1, CCM2, PALM2AKAP2, CYRIB, EFNB3,
TGFB2, CHRNB2, UNC13A, ZDHHC15, BTG1, MYO10, MIR185, MIEF1, TRPV2, ITGAX, NHERF1, LHX1, SCX, ANGPT2, SYT4, YME1L1, AGTR2, ABCC8, MIR30E, MIR20A, HSPG2, MIR939, ARHGAP44, CYBB, DMTN,
CHODL, TGM2, ROBO1, RACK1, RHOBTB1, LBX2, CTNNB1, GATA4, PRKDC, AQP1, MIR30B, CD160, CHI3L1, ADNP, BCL6, C3AR1, ITSN2, HOXB7, AMIGO1, PKM, SMAD1, SYNJ2BP, WNT3A, PARP6, ALOX5,
MAPT, PIK3CB, ROCK2, MIR125A, PTK2, STAB1, POPDC1, EPN1, FGF13, GJA1, MIR132, CRB2, DLG4, CAPRIN2, CTNND1, TIE1, FGD6, SLIT2, OTX2, HGF, PIK3R6, VIM, PAK2, FBXW8, MIR29B1,
ARC, CDX2, RGCC, GLUL, ARHGAP15, BDNF, RASAL1, LCN2, NF2, MIR146A, MIR126, CEMIP2, BMP4, SPTB, KLK3, MTDH, MESP1, LRRC4C, MIR34A, IL6, SOX9, SYT17, ZNF354C, PDCD6, EFNA5,
MIRLET7B, FOXA2, CCL13, DVL2, CD34, GSK3B, C5AR1, SPHK1, RUFY3, HGS, MYH10, EPHB2, SEMA6C, PLXND1, FYN, FMNL2, MAP3K13, SIX1, MIR1298, HMGA2, ADCK1, GTF2I, SIX2, PLAA, CDC42EP5,
FLT1, KANK1, PDPN, APCDD1, TNFRSF12A, PML, DISC1, RASA1, CDKL3, BAMBI, FLT4, FOXP1, HRG, HYAL1, GORASP1, TSPAN12, CEACAM1
